dendritic branch (GO:0044307)
Rattus norvegicus, miEAA, GO Annotations indirect mature

microRNAs (1):
- rno-miR-26a-5p
